# PMC7350596-12864 2020 6848 MOESM1 ESM.docx-0-JUN JUN

Organism: Homo sapiens
Source: Enrichr library Rummagene transcription factors
Set type: gene sets mined from supplementary tables of open-access papers
Resource: https://rummagene.com/

Genes (36):
- BORCS8-MEF2B (BORCS8-MEF2B readthrough)
- KDM5A (lysine demethylase 5A)
- KDM6A (lysine demethylase 6A)
- KDR (kinase insert domain receptor)
- KEAP1 (kelch like ECH associated protein 1)
- KIF1B (kinesin family member 1B)
- KIT (KIT proto-oncogene, receptor tyrosine kinase)
- KITLG (KIT ligand)
- KMT2A (lysine methyltransferase 2A)
- KMT2B (lysine methyltransferase 2B)
- KMT2C (lysine methyltransferase 2C)
- KMT2D (lysine methyltransferase 2D)
- KRAS (KRas proto-oncogene, GTPase)
- LHCGR (luteinizing hormone/choriogonadotropin receptor)
- LMO1 (LIM domain only 1)
- LRP1B (LDL receptor related protein 1B)
- LYN (LYN proto-oncogene, Src family tyrosine kinase)
- MAP2K1 (mitogen-activated protein kinase kinase 1)
- MAP2K2 (mitogen-activated protein kinase kinase 2)
- MAP2K4 (mitogen-activated protein kinase kinase 4)
- MAP3K1 (mitogen-activated protein kinase kinase kinase 1)
- MAP3K4 (mitogen-activated protein kinase kinase kinase 4)
- MAP4K3 (mitogen-activated protein kinase kinase kinase kinase 3)
- MAX (MYC associated transcriptional regulator X)
- MCL1 (MCL1 apoptosis regulator, BCL2 family member)
- MDM2 (MDM2 proto-oncogene)
- MDM4 (MDM4 regulator of p53)
- MECOM (MDS1 and EVI1 complex locus)
- MED12 (mediator complex subunit 12)
- MEF2B (myocyte enhancer factor 2B)
- MEN1 (menin 1)
- MET (MET proto-oncogene, receptor tyrosine kinase)
- MGMT (O-6-methylguanine-DNA methyltransferase)
- MITF (melanocyte inducing transcription factor)
- MLH1 (mutL homolog 1)
- MLH3 (mutL homolog 3)

Study: PMC7350596
